Organism: Bos taurus
Source: Gene Ontology annotations
Aspect: biological process
Evidence codes: IEA electronic annotation

Genes annotated directly (1):
- NOTCH1 (notch receptor 1): involved in, IEA

Further genes annotated to more specific terms (5):
- EMILIN1 (elastin microfibril interfacer 1)
- NDRG4 (NDRG family member 4)
- POPDC1 (popeye domain cAMP effector 1)
- SMAD3 (SMAD family member 3)
- TGFBR3 (transforming growth factor beta receptor 3)

GO term: regulation of extracellular matrix assembly
Any process that modulates the frequency, rate or extent of extracellular matrix assembly.
Identifier: GO:1901201
Parent terms: is a regulation of cellular component biogenesis; is a regulation of extracellular matrix organization
Regulates: regulates extracellular matrix assembly
Child terms with annotated genes: negative regulation of extracellular matrix assembly (1); positive regulation of extracellular matrix assembly (4)
